# ZNF442 (zinc finger protein 442)

Organism: Homo sapiens
Source: ChEA3 tissue library, fibroblast
Content: genes co-expressed with the factor in samples of this tissue

Co-expressed genes (300):
ADAM32, TCF23, STRC, SPATA6L, SIGLEC8, CYP46A1, CCDC122, N4BP2L2, ANKLE1, RP11-307A17.2, TRAPPC3L, IKZF3, PDE6A, SYT5, AP002962.1, SLFN12L, NOS1, ATP1A4, FAM221A, RO60, SERPINA10, ZNF793, ARHGAP15, CFAP69, FCRL5,
CFAP97D1, C1orf56, SLC13A5, IAH1, SLC30A2, TSLIG3C, SKP1, HAMP, CCDC30, RP11-484L7.2, CHP1, SLC26A8, CCL22, KIR3DX1, NXNL2, AC156455.2, GABPB2, KLRD1, TMC2, POTEC, TPH2, TOGARAM2, RNF125, CA5A, SAR1A,
PTPN7, FAM227A, TFPI, KCTD19, FBXO15, ITK, SPN, CRYZL1, RP5-1000K24.2, IFT25, C2orf81, CATSPERG, MYLK3, IFT20, DCDC1, PCDHA4, NIBAN3, CFAP221, SFTPB, GGT6, OCLN, F2RL3, LDHAL6CP, UNC13C, LINC02898,
HOPX, CTCFL, RP11-583F2.1, PPIL3, CYP4F8, TMEM35B, C6orf163, YWHAQP5, HSCB, ATP10B, IYD, CCDC90B, SLC38A6, CFAP68, NLRP12, DUSP11, SDR42E1, ZNG1F, EMC4, SDHD, CYP1A2, C4BPB, RPS6P20, RP11-515E23.1, RAP2B,
ATP6V0D2, RP11-113D6.10, ZBTB8B, ACSM2A, TECRL, AAMDC, GYG2P1, NDUFV2P1, TMBIM4, C2orf92, EYS, COMMD3, LILRA2, TNFRSF9, FCAR, AC110926.4, SENP7, RP11-153M7.3, C1orf167, SPACA9, FAM153B, CLN3, PTGES3L, AKR1B15, TSGA13,
C12orf60, ABCC6, CTD-2521M24.4, ZNF665, LRRC57, ZNF568, CFAP92, CCDC88B, TMPRSS11BNL, ZNF766, FRRS1L, LY9, SEC22B, BEX3, EFCAB6, SLC52A1, C5AR1, CH17-472G23.2, DRC8, CLNK, SLC7A9, LRG1, HSD17B13, PHACTR2, SPCS1,
MEFV, MPV17L, AC016712.1, PPP3CA, RP11-749H20.3, TM2D1, CLEC7A, ZNG1A, ZNF169, TRAPPC2, TOR1AIP2, OSTC, ASB4, TRIM73, TMEM236, ASPA, STMND1, CTD-2554C21.2, PKD1L2, CDC20B, SYTL1, CEACAM22P, DNAAF1, ZNF674, RPS6KA5,
RP11-536C10.3, GEMIN6, OTUD6A, MYCBPAP, RP13-130D24.1, POU2AF1, CHURC1-FNTB, CACUL1, TXNL1, CSNK1A1, AGXT, GP2, SNX29P2, PIP4K2A, SRP14, MED31, MRPL22, SLC25A34, HTN1, FRG1HP, SLC14A2, CYP20A1, CNEP1R1, ABHD1, FUT1,
ZFP14, KCNG4, FABP2, AMD1P4, TERB1, ZNF557, TMEM33, FNIP1, C6orf62, LYL1, TMEM266, MAB21L3, MEIS1, RP1L1, VWA5B1, NSMCE2, TLK1, ARID5B, OPHN1, EXOC3L2, PTCHD1, RP11-74M13.4, FFAR4, MITD1, DNAH3,
RASSF6, DGCR5, RP11-58E21.1, RP11-362F19.2, GLIPR1L2, MED18, RP11-809N15.3, WNT9B, KCNB1, CPAMD8, RPS6KL1, BET1, EFHC1, ANKRD45, ZFP82, ZNF471, EPPIN, VSTM2A, CYP2B7P, PPA2, ANKRD10, PPP5D1P, DCTN6, PLEKHD1, CA6,
NDUFC1, TMEM60, ZNF345, FCRL2, NDUFS4, METTL5, PCDHGA8, CTC-281F24.3, MT-CYB, ZNF713, CFAP107, CCDC144A, CR1, STRN3, ZNF675, ZNF716, PDXDC2P, STAP2, GADL1, RDH16, ZIM3, CAPZA1, MDM4, MCF2L2, CHP2,
FBXO24, ARSG, PRSS40A, HLA-L, CSMD3, CYP17A1, WASHC3, PAAF1, SEC14L4, NLRC3, MORN3, PSMA3, PRRG4, PSMA6, CAPZA2, FAM186A, PLIN5, MTPAP, COPS5, TCAF2, XKR9, FBXW12, SEC14L6, PTK6, CIMIP5
